recurrent viral infections
Homo sapiens, Harmonizome dataset HPO Gene-Disease Associations

Increased susceptibility to viral infections, as manifested by recurrent episodes of viral infection. (Human Phenotype Ontology, HP_0004429)

Link: http://compbio.charite.de/hpoweb/showterm?id=HP:0004429
Set type: phenotype
Association: gene-phenotype associations by mapping disease genes to disease phenotypes
Measurement: association by data aggregation

Genes (27):
STAT1, MALT1, CIITA, EPG5, RFXANK, RAG1, DOCK8, GATA2, RAG2, ADA, TICAM1, CD247, DCLRE1C, CD8A, RFXAP, STK4, MAGT1, IL2RA, MCM4, CYBB, RMRP, PNP, BTK, UNC93B1, TYK2,
RFX5, IGHM
